Organism: Homo sapiens
Source: Harmonizome dataset TISSUES Text-mining Tissue Protein Expression Evidence Scores
Set type: tissue
Association: protein-tissue associations from automated text-mining of biomedical literature
Measurement: association by text-mining

Genes (843):
AR, KLK3, FOLH1, AKT1, TNFSF10, PTEN, TP53, CASP3, TMPRSS2, CDKN1A, BAX, CCND1, DCAF6, MTOR, BIRC5, CDH1, BCL2L1, CASP8, MMP9, PLAU, ANXA5, PARP1, CDK2, STAT3, TIPARP,
CASP9, HIF1A, HDAC9, KLK2, EGFR, JUN, MMP2, SRC, IGF1, SKP2, GRP, IGFBP3, CCNB1, CDK4, TGFB1, IGF1R, GRPR, SPDEF, MDM2, NKX3-1, PTHLH, ID1, IL6, PSCA, CORIN,
ERBB2, H3-7, XIAP, H3-3A, H3-3B, EZH2, VEGFA, VAV3, VDR, FASN, CD44, BCL2, WDR77, DAB2IP, CDC25C, ACP3, CDKN1B, CAV1, GLIPR1, HOXB13, HSP90AA1, GSTP1, CERS2, NCOA2, ESR2,
NCOR1, TPD52, CDK1, EPHA2, H2AX, HDAC1, RPS6KB1, NFKBIA, TMEFF2, ESR1, NDRG1, TAS1R3, ALOX15B, PLK1, GDF15, IL24, CDK6, PRKD1, PTGS2, CDH2, ERBB3, FKBP4, CLU, SPHK1, MET,
FN1, ALOX12, FADD, SYNPO2, REPS2, ASAH1, EFNA1, PCNA, AMACR, MAPK8, DIABLO, PDZD2, FOXA1, CASP7, ST14, ETV1, FGF2, FKBP5, PXN, AKR1C3, BIRC2, ARHGEF26, DNTT, BMX, HMGN5,
CDC6, TERT, NCOA4, PMEPA1, TNFRSF11B, OR51E2, CDKN2A, FASLG, EGR1, TRPM8, PTPN12, MAPK3, ELK4, HYAL1, CXCL12, TGFBR2, PPARG, TNFRSF10B, ATG5, ATM, TOP1, AIFM1, HSPA4, PTPRD, PKD1P6,
CHGA, MMP14, RPTOR, SRD5A1, ZHX2, GLI1, MAK, BCL2L11, PTPN11, HPN, TNF, DLC1, DDIT3, RAC3, TWIST1, RAC1, MMP7, FOXO1, PTPA, CD82, BIRC3, TRIM68, EIF4EBP1, CTNND2, PAK6,
UGT2B15, HRAS, MIR21, CXCL8, SLC5A5, CCNE2, PAK4, GSK3B, FAM110B, IGFBP2, RUNX2, DKK3, LOX, CDC25A, ALOX5, PART1, KLF6, RACK1, MME, RELA, SENP1, PRKD3, UGT2B11, TNS1, PLG,
IGHV3-30, MAPK9, ILK, GSTA4, KAT5, E2F1, PCOTH, TIMP2, DNMT1, DNMT3B, CAVIN1, GNRH1, HAS3, AKT2, CYP17A1, CYP27B1, UGT2B10, SP1, FGF1, TGM4, CREB3L4, ALKBH3, PEBP1, BMP6, RB1,
B3GNT6, MYC, SLC45A3, GSTA3, JAK2, C1orf122, GSTA2, NGFR, GSTA1, PTOV1, MSMB, SPP1, EAF2, ERGIC1, PKD1, UGT2B17, WEE1, CYP24A1, DNAJC12, STAT5A, BECN1, PAWR, RELB, LGALS3, SMAD3,
DAPK3, CDH11, GADD45A, SOD2, BTG2, KLK4, PROM1, PKN3, PIAS1, GLB1, TRPS1, CAMK2N1, KHDRBS1, ANO7, BRCA1, DAB2, WNT3A, LPXN, FGFR1, ARHGEF17, NRP1, LAS1L, BMP7, MMP26, PSIP1,
SIRT1, RNASEL, CDC42, HGF, NAA80, SMAD2, RAD9A, CREB1, GSK3A, GLCE, PDCD4, ZNF433, FOS, ATF3, PHB1, FGFR2, SPAM1, LIMK1, AKAP12, ATPAF1, RAD51, HECTD2, SEBOX, EIF2AK3, STEAP3,
EPCAM, GNRHR, AURKB, CASP10, AKR1C2, MBTPS1, MIR145, AGK, EHF, RARB, KDM4D, IL32, HDAC3, TIMP1, SUMO1, AGR2, HDAC6, MIR96, KDR, DKK1, CCNA2, PRKDC, PA2G4, RCHY1, SARAF,
FGF8, ADI1, FHL2, TNFRSF10A, STEAP1, FGF7, KAT2B, IGFBP1, CRYBG2, LKAAEAR1, ENO2, UPRT, E2F3, ACO2, PKN1, BRCA2, AKT3, RNF6, ACSL3, DUSP10, HPGD, TMSB15A, CASP2, JUND, ZEB1,
AHR, RCC1, ID3, SEMA4F, RREB1, PTTG1, SERPINA2, CFLAR, XRCC6, CHKA, GADD45GIP1, RFX6, NCOA1, PDS5B, NWD1, NIPSNAP3A, NLRP11, IGKV3-20, MIR221, SLC15A3, TGFBR1, MMP1, PDGFD, CHEK1, ADAM9,
YBX1, UBL3, YIPF6, PTK6, ENDOG, PAK1, WWP1, CTBP1, TNFSF11, BMPR2, TMED3, TBX1, CXCR1, KLKP1, FNDC3B, NOG, NR3C1, BGLAP, ETS2, GPRC6A, GOLM1, STK4, CHTF8, PTGER4, GADD45B,
CXCR2, CTRL, SOX4, NOTCH1, EPB41L3, DHRS7, CUL1, BBC3, DTX3L, IGFBP5, TRPV6, RECK, HAS2, HLA-A, ELOVL7, KDELR3, KRT8, ZBTB7A, RHOB, FST, CKS2, PRR13, MAP1LC3B, SREBF1, NUDT11,
FAM133A, UBAP2L, HSD3B2, EPB41L4B, HDAC2, SIAH2, DVL2, MNX1, CAT, STS, ATG7, TMPRSS6, CCND2, ABCB1, RALA, LIMA1, SREBF2, MGAT5, PRKN, FAAH, PNMA2, NPS, PSAP, APAF1, BIRC7,
NTSR1, UBE2C, MAP2K4, CCL2, NANOG, ITGA7, YWHAB, ID4, ELAVL1, ANG, SLC2A1, ETS1, NGF, MED19, ANXA2, JAG1, ERN1, CTSB, SGTA, SPAG9, EIF2S1, RARS1, CUEDC2, ODC1, LIMK2,
CSN1S1, HSPBP1, PFKFB4, NR4A1, HSD17B2, METAP1D, SHH, PRSS8, CCN1, SUMO2, PIK3CB, ZNF135, ZNF451, SMAD4, SERPINB1, CXCL16, SCAP, SEMG1, STK17A, RICTOR, CEP57, GNRH2, EHBP1, FLT1, CALCA,
BTG3, OXER1, PSKH1, KDM4B, INTS6, ERBB4, CARD17P, SNW1, LCOR, CDT1, SMO, LGALS8, ALCAM, PLEK, CDK5, CD164, WNT11, TM4SF1, TIMP3, ATP6V1F, CACNA1D, RASSF1, IKBKB, PEBP4, BMP2,
MAPK6, YY1, KLK1, PPP2CA, HMG20B, FAM162A, LRRC15, KLKB1, USP12, HNF4A, MT3, HOXC6, TARP, CXCR4, BTRC, MIR185, BMI1, STEAP4, ROCK1P1, RIOK3, USP10, MRTFA, SND1, CCNG2, CCNA1,
SLC1A5, ITGA2, PPM1A, IGFBP7, MMP13, RPS6, VEGFC, BAG1, ZKSCAN3, CYP1B1, IBSP, ATG3, RORA, GLI2, ARFGAP3, SGK1, H2AZ1, MST1, WNT5A, CXCL1, PIAS3, LGALS4, DDIT4, WASF3, HSD17B4,
KLF10, JAK1, MIF, CNPY2, TNFRSF10D, TRPV2, MECP2, BCL2A1, TXN, KLF4, ADAM17, LAMB3, GSDMC, STAT5B, TMF1, ANKHD1, SVIP, PRUNE1, DOT1L, PHLPP1, CAND1, KDM1A, TUBA1A, ID2, HNRNPK,
RHOC, VHL, FOSL1, CTSD, IGF2, SNAI2, APPBP2, RAP2A, PRL, OR1D2, NR2F1, ATIC, TWF1, EDN1, PI3, CTTN, HYOU1, ZMIZ1, SLC9A8, PPP2R1A, HMGA1, HUS1, PLA2G10, ROCK1, TRPC6,
ABCG2, RXRA, MSR1, PGAM5, ATF6, LGALS1, SPARC, MAP3K11, HTRA2, ZMIZ2, RPL31, STAT1, MED17, PPP1R13L, ATG12, HSD17B1P1, DECR1, DUSP3, EIF4E, ORAI1, EPHB3, USP39, MED1, VIP, MICAL2,
TAOK3, RUVBL2, CDKN2D, TRADD, CDK2AP1, DLK1, NR1I2, MECOM, EZR, BCCIP, CLPTM1, SUMO3, LYVE1, KLF5, SPARCL1, MTUS1, ILKAP, SIL1, ADAMTS1, NDUFAF4, MUC1, MAPK14, LEF1, EXOC2, MIR17,
CDCA3, CXCL13, EPB41L5, BMP4, ASS1, E2F6, IGFBP6, RPSA, ABCA1, ZEB2, RNF40, GREB1, ETV5, SFN, TCF3, OGT, NTS, ALPG, INS, MIR146A, ALPL, MS4A8, ALPP, FERMT2, AKR1C1,
CALCR, DIAPH3, HDAC4, CACNA1H, CCNB2, CXCR6, DOCK2, HPSE, CXCR5, LAMTOR3, PIK3CA, PPARA, BAG3, PLK2, BAK1, PLA2G1B, RHAG, MRGBP, MRE11, ZBTB4, PTH, DNAH8, MT1E, GPD2, SNRPE,
DNMT3A, THBS1, SMARCE1, NAIP, STARD8, AREG, RANBP10, CREB5, HSP90B1, TGFB2, H4C11, H4C8, H4C9, H4C12, H4C4, H4C5, H4C1, H4C3, H4C2, H4C6, H4C15, H4C14, ZNF92, SOCS3, DHCR24,
KIF11, H4C13, H4C16, GJA1, MIR100, CARM1, SRD5A3, RBM3, RAPGEF3, HMGCR, CXADR, BAD, MTA1, SEMA3E, NCOR2, MEX3D, S100A4, HBEGF, GATA2, GCNT3, TNK2, NUCLEOLIN, TAP1, PRLR, GAPDH,
AGTR1, PREX2, CEACAM1, GADD45G, TGM1, RAB27A, TYRO3, PRDX1, MELK, PDPK1, ANXA7, PCDH11Y, LEP, TLN1, TXNDC9, PTCH1, DAXX, GAGE12G, PTPRA, KDM5C, SCN8A, CHMP3, GBX2, CDC50A, MTSS1,
RPS27A, WDR48, MAP2K3, SLC15A4, MT1X, SFMBT2, PPID, SDC2, CDCP1, FILIP1L, PTPN13, DNAJC10, SDC1, F2R, MYBL2, SMARCD1, HEY1, PLA2G2A, GPR68, ANXA1, RPS6KA1, ECE1, SST, ANPEP, PRKAR2B,
TYMS, S100P, ITGA6, KLK11, ARHGEF1, MARCKSL1, XPO6, CADM2, COL18A1, SPTSSB, LPAR6, ARHGAP26, DRC4, SLC35A2, URI1, PPP1CA, PPP2R2C, ICAM1

Set: prostate gland cancer cell
A malignant tumour cell of glandular origin in the prostate. Over 95% are adenocarcinomas. (BRENDA Tissue and Enzyme Source Ontology, BTO_0001130)
